Organism: Homo sapiens
Source: DisGeNET, curated associations
Class: Disease or Syndrome

Associated genes (6):
- ABO (ABO, alpha 1-3-N-acetylgalactosaminyltransferase and alpha 1-3-galactosyltransferase): score 0.30; CTD; 1 papers
- NOS2 (nitric oxide synthase 2): score 0.30; CTD; 2 papers
- PLA2G4A (phospholipase A2 group IVA): score 0.30; CTD; 1 papers
- PTGS2 (prostaglandin-endoperoxide synthase 2): score 0.30; CTD; 1 papers
- TGFB1 (transforming growth factor beta 1): score 0.30; CTD; 1 papers
- PSCA (prostate stem cell antigen): score 0.30; CTD; 1 papers

Disease: Curling Ulcer
UMLS: C0010474
